GO term: negative regulation of telomere maintenance via telomerase
Species: Rattus norvegicus
Database: Gene Ontology annotations
Description: Any process that stops, prevents, or reduces the frequency, rate or extent of the addition of telomeric repeats by telomerase.
Identifier: GO:0032211
Synonyms: down regulation of telomere maintenance via telomerase activity; down-regulation of telomere maintenance via telomerase activity; downregulation of telomere maintenance via telomerase activity
Parent terms: is a regulation of telomere maintenance via telomerase; is a negative regulation of telomere maintenance via telomere lengthening; is a negative regulation of DNA biosynthetic process
Regulates: negatively regulates telomere maintenance via telomerase
Aspect: biological process
Evidence codes: IBA biological aspect of ancestor; IEA electronic annotation; ISO sequence orthology

Genes annotated directly (1):
- Acd (ACD, shelterin complex subunit and telomerase recruitment factor): involved in, IBA; ISO

Genes annotated directly: involved in, ISO (14):
Terf1 Tinf2 Hnrnpa1 Hnrnpu Ten1 Ctc1 Stn1 Pot1 Hnrnpc Pinx1 Tent4b Pml Tp53 Dcp2

Genes annotated directly: involved in, IEA; ISO (5):
- Exosc10 (exosome component 10)
- Gnl3l (G protein nucleolar 3 like)
- Nat10 (N-acetyltransferase 10)
- Pif1 (PIF1 5'-to-3' DNA helicase)
- Terf2 (telomeric repeat binding factor 2)
